structural constituent of myelin sheath
Homo sapiens, Gene Ontology annotations

The action of a molecule that contributes to the structural integrity of the myelin sheath of a nerve.

Identifier: GO:0019911
Parent terms: is a structural molecule activity
Aspect: molecular function
Evidence codes: IBA biological aspect of ancestor; IDA direct assay; IEA electronic annotation; ISS sequence or structural similarity

Genes annotated directly (4):
- MOBP (myelin associated oligodendrocyte basic protein): enables, IEA
- MAL (mal, T cell differentiation protein (MAL blood group)): enables, IDA PMID:12153479; IBA
- NCMAP (non-compact myelin associated protein): enables, IEA; ISS; IBA
- MBP (myelin basic protein): enables, IEA

Genes annotated directly: enables, IBA (7):
- MAL2 (mal, T cell differentiation protein 2)
- PLLP (plasmolipin)
- CMTM8 (CKLF like MARVEL transmembrane domain containing 8)
- MALL (mal, T cell differentiation protein like)
- GPM6B (glycoprotein M6B)
- MARVELD1 (MARVEL domain containing 1)
- PLP1 (proteolipid protein 1)
